adventitia of upper vagina
Mus musculus, Alliance of Genome Resources curated wild-type expression

The adventitia of upper vagina (syn: adventitia of upper part of vagina) (TS:24-TS:27) is the outer layer of the upper vagina.

Identifier: EMAPA:29945
Parent terms: part of upper vagina; part of adventitia of vagina
Aspect: anatomical structure

Genes expressed here (3):
- Mbd4 (methyl-CpG binding domain protein 4): (TS25, RNA in situ) PMID:23920106
- Pms2 (PMS1 homolog2, mismatch repair system component): (TS25, RNA in situ) PMID:23920106
- Dnmt3b (DNA methyltransferase 3B): (TS25, RNA in situ) PMID:23920106
